Organism: Bos taurus
Source: Gene Ontology annotations
Aspect: biological process
Evidence codes: IBA biological aspect of ancestor; IDA direct assay; IEA electronic annotation; IMP mutant phenotype; ISS sequence or structural similarity

Genes annotated directly (6):
- GUCA1A (guanylate cyclase activator 1A): involved in, IDA PMID:26703466
- CARF (calcium responsive transcription factor): involved in, IEA; ISS
- ADCY1 (adenylate cyclase 1): involved in, IDA PMID:2022671
- CPNE2 (copine 2): involved in, IBA; IEA
- GHRH (growth hormone releasing hormone): involved in, IMP PMID:3131169
- CPNE7 (copine 7): involved in, IBA; IEA

Genes annotated directly: involved in, IEA (18):
ACER1, CHP2, CLIC4, CPNE3, ECT2, IQGAP1, ITPKC, LGMN, MCOLN1, MICU3, NEUROD2, PLCG2, RASA4B, RASAL1, SCN5A, SLC25A24, TRPM2, TUBA1A

Genes annotated directly: involved in, IBA (4):
ADGRV1, CPNE1, CPNE5, CPNE6

Genes annotated directly: involved in, ISS; IEA (5):
WNT5A, HPCA, KCNH1, MEF2A, SMPD1

Genes annotated directly: involved in, ISS (6):
- PKD2 (polycystin 2, transient receptor potential cation channel)
- ALOX15 (arachidonate 15-lipoxygenase)
- MEF2C (myocyte enhancer factor 2C)
- PPIF (peptidylprolyl isomerase F)
- DPEP1 (dipeptidase 1)
- CAPN3 (calpain 3)

GO term: cellular response to calcium ion
Any process that results in a change in state or activity of a cell (in terms of movement, secretion, enzyme production, gene expression, etc.) as a result of a calcium ion stimulus.
Identifier: GO:0071277
Synonyms: cellular response to Ca2+ ion
Parent terms: is a response to calcium ion; is a cellular response to metal ion
